glycogen granule
Sus scrofa, Gene Ontology annotations

Cytoplasmic bead-like structures of animal cells, visible by electron microscope. Each granule is a functional unit with the biosynthesis and catabolism of glycogen being catalyzed by enzymes bound to the granule surface.

Identifier: GO:0042587
Synonyms: glycogen particle
Parent terms: is a cellular anatomical structure; part of cytoplasm
Aspect: cellular component
Evidence codes: IEA electronic annotation

Genes annotated directly (1):
- PCYT1A (phosphate cytidylyltransferase 1A, choline): located in, IEA
